Phenotype: increased mesenchymal cell proliferation involved in lung development
Species: Mus musculus
Database: Mouse Genome Informatics, Mammalian Phenotype annotations of single-gene genotypes
Description: increase in the expansion rate of a lung mesenchymal cell population by cell division
Identifier: MP:0011147
Synonyms: increased lung mesenchymal cell proliferation; increased pulmonary mesenchymal cell proliferation
Parent terms: is a increased cell proliferation; is a abnormal mesenchymal cell proliferation involved in lung development

Genes whose perturbation gives this phenotype (3):
- Adra2b (adrenergic receptor, alpha 2b): Adra2b<tm1Gsb>/Adra2b<tm1Gsb> PMID:20729197
- Crh (corticotropin releasing hormone): Crh<tm1Maj>/Crh<tm1Maj> PMID:9922208
- Pdgfra (platelet derived growth factor receptor, alpha polypeptide): Pdgfra<tm12.1Sor>/Pdgfra<+> PMID:19217431
